Organism: Mus musculus
Source: miEAA, GO Annotations indirect mature

microRNAs (3):
mmu-miR-223-3p mmu-miR-30e-5p mmu-miR-3473c

microRNA set: nitrite reductase (NO-forming) activity (GO:0050421)
